RUNX1 (RUNX family transcription factor 1)
Homo sapiens, ChEA3 tissue library, colon

Content: genes co-expressed with the factor in samples of this tissue

Co-expressed genes (299):
ALPK2, SLFN5, ANTXR1, NAV1, VGLL3, KLF7, CSGALNACT2, MMP2, DSE, SLCO3A1, ADAMTS2, ADAMTS12, TMEM130, P3H1, COL12A1, DPY19L3, DSEL, DUSP10, LRP12, RIPOR3, CCDC8, AAK1, CALHM5, CDH11, ADAMTS4,
HLA-DQA1, VASN, SRGAP1, ZNF542P, CEP295NL, ADAM19, KCNE4, NAV3, CD248, TENM4, VCAN, GPR176, WNT5A, ZNF469, ELL2, ALDH1L2, SPRED3, SRGAP2C, COL1A2, SSH1, RAB3B, ERN1, CD44, PDE1C, PALM2AKAP2,
SLC16A2, REL, FRMPD4, DISC1, NXPE3, COL1A1, BEND6, CFLAR, MCC, APOL4, SLC14A1, PSG5, MCTP1, FCRL5, XAF1, FAM120C, ST3GAL5, ADAMTS5, HOOK3, ZEB2, SKINT1L, GLT8D2, FLT1, PAPPA, SYT15,
MDM4, GBP4, SPARC, RP11-153M7.3, FSTL1, ATP10A, HEG1, HS3ST3B1, COL5A1, DRAM1, ST3GAL2, KCNE1, FARP1, RILPL2, MRAS, ANGPT4, ZNF333, ARHGAP22, HS3ST3A1, ATP8B2, FGF5, BEST1, DNAH5, CD84, HIVEP3,
DLC1, KYNU, CDC42EP3, CHN1, PDE4DIP, RBMS1, KIRREL1, KHDRBS3, CDKL5, ZNF566, IKBIP, OR7A5, C4orf36, VPS53, CEP41, SHISA2, SEMA7A, PTGIR, ZFAND5, ARSB, ARHGAP15, ARHGAP28, ARL10, KRTAP1-5, SLC16A6,
OSMR, GLIPR1, ULK2, F2RL3, CSMD2, C8orf34, FAP, HYCC1, PLPP4, ORAI2, KIAA0825, SLC9B1, EHD3, GRIK2, FBLN7, RBMS2, FAM167A, TMEM158, SLC16A7, ZNF93, ADAMTS1, GOLGA8VP, FNDC1, MDGA1, EPM2AIP1,
SYNPO2L, MR1, ATXN3, NTM, THBS2, SLFN12L, SNAI2, PRDM1, PLXDC1, ATXN2, INMT, LRRK1, SIX1, GCSAML, MRTFB, PDCD1LG2, FCAR, MRNIP, SHC4, PLEKHG2, CDC20B, CIITA, IGDCC4, DNAL1, TMEM116,
GREM1, FBXL20, COL7A1, MSC, PEAK1, OLFML1, AK5, COL11A1, KIF26B, DENND2C, ITGA11, LHFPL6, ADGRE2, KCNH1, HIF1A, LPAR1, IL1RAP, HECW1, EPPIN, ADGB, GIT2, LILRB4, MX2, F3, LHFPL5,
SULF1, TGFBI, RFX8, SYNE1, TTC7B, KCNAB3, UBE2CP3, CTHRC1, TNFAIP8, PCDH18, RFTN1, KIR3DX1, LDHAL6CP, ZC3H12D, DGKI, COL5A2, ZNF667, NEGR1, PLEKHH2, IL20, CYSLTR1, ASAP1, SCN1B, LOXL2, COL6A3,
CGAS, GNB4, SLC4A8, WHAMMP3, ZNF83, CEP135, BICC1, MOSPD2, IGFBP7, ZNF791, WDPCP, ZDHHC15, TMEM119, GPR155, PLAU, WHAMMP2, TCTN1, PLSCR2, KCNC4, WTIP, C2orf81, GRIA3, KCNB1, PDGFRB, IDO2,
SCIMP, VEGFC, GPR68, TPM4, FAM241A, IGFL4, EP400P1, SFT2D2, ZNF611, CACNB4, TOGARAM2, SPOCD1, CREB3L2, AP3B2, ICOSLG, NR3C1, SPN, ZNF385D, GATAD2B, KLRD1, RP11-455G16.1, NABP1, AL023806.1, PHF12, IL21R,
UNC80, B3GNT9, STK33, MTCL2, SZT2, ZNF677, GDF6, CCT6B, OPA3, RGSL1, RP11-484L7.2, ZNF570, SLCO1A2, FBN1, TMEM106A, MAP3K15, TRIM56, GABRB2, C4orf17, HELB, COLEC10, MAP3K12, ZNF621, AC008810.1
